microRNA set: Epithelial cell
Species: Homo sapiens
Database: miEAA, Published cell specific mature

microRNAs (66):
hsa-miR-1227-3p, hsa-miR-548s, hsa-miR-548az-5p, hsa-miR-1286, hsa-miR-1296-5p, hsa-miR-4673, hsa-miR-151a-3p, hsa-miR-550a-5p, hsa-miR-182-5p, hsa-miR-375-3p, hsa-miR-6850-3p, hsa-miR-3620-3p, hsa-miR-1910-5p, hsa-miR-573, hsa-miR-6499-5p, hsa-miR-301a-3p, hsa-miR-3935, hsa-miR-34b-5p, hsa-miR-1255a, hsa-miR-6844, hsa-miR-6870-3p, hsa-miR-6776-3p, hsa-miR-4653-5p, hsa-miR-330-5p, hsa-miR-3684,
hsa-miR-944, hsa-miR-3929, hsa-miR-3646, hsa-miR-6773-5p, hsa-miR-301b-3p, hsa-miR-3120-3p, hsa-miR-6886-5p, hsa-miR-934, hsa-miR-4758-3p, hsa-miR-2355-5p, hsa-miR-7854-3p, hsa-miR-4671-3p, hsa-miR-30a-5p, hsa-miR-96-5p, hsa-miR-3145-5p, hsa-miR-3174, hsa-miR-6510-3p, hsa-miR-6819-3p, hsa-miR-3940-3p, hsa-miR-3166, hsa-miR-3175, hsa-miR-6775-3p, hsa-miR-1266-5p, hsa-miR-3934-5p, hsa-miR-1226-3p,
hsa-miR-6765-3p, hsa-miR-135b-5p, hsa-miR-205-5p, hsa-miR-3180, hsa-miR-17-5p, hsa-miR-936, hsa-miR-1229-3p, hsa-miR-98-5p, hsa-miR-556-5p, hsa-miR-30d-5p, hsa-miR-18a-5p, hsa-miR-1180-3p, hsa-miR-582-3p, hsa-miR-6777-3p, hsa-miR-584-5p, hsa-miR-200b-3p
